Set: abnormality of male external genitalia
Species: Homo sapiens
Database: Harmonizome dataset HPO Gene-Disease Associations
Description: An abnormality of male external genitalia. (Human Phenotype Ontology, HP_0000032)
Link: http://compbio.charite.de/hpoweb/showterm?id=HP:0000032
Set type: phenotype
Association: gene-phenotype associations by mapping disease genes to disease phenotypes
Measurement: association by data aggregation

Genes (573):
A2ML1 ABCA4 ABCD1 ABCD3 ABCD4 ACTA2 ACTB ACTG2 AGA AIP AKR1C2 AKT1 ALMS1 ALX4 AMH AMHR2 ANK1 ANKRD11 ANOS1 AP1S2 AR ARID1A ARID1B ARL2BP ARL6
ARNT2 ARVCF ARX ATM ATPAF2 ATR ATRX B3GALNT2 B3GALT6 B3GLCT B3GNT1 B4GALT7 B9D1 B9D2 BAZ1B BBIP1 BBS1 BBS10 BBS12 BBS2 BBS4 BBS5 BBS7 BBS9 BCOR
BDNF BEST1 BLM BMP4 BRAF BRCA2 BRIP1 BRWD3 BUB1B C2CD3 C4A CA4 CBX2 CC2D2A CCBE1 CCDC22 CCDC8 CD96 CDC6 CDHR1 CDKN1C CDT1 CEP290 CEP41 CERKL
CFAP418 CHD7 CHL1 CHRM3 CHRNA1 CHRND CHRNG CHST14 CILK1 CITED2 CLIC2 CLIP2 CLMP CLP1 CLRN1 CNGA1 CNGB1 CNTN4 COL3A1 COL4A1 COL7A1 COLEC11 COMT COX7B CPLANE1
CRB1 CRBN CREBBP CRPPA CRX CTC1 CTCF CTDP1 CUL4B CUL7 CYB5A CYP11B1 CYP17A1 CYP19A1 CYP21A2 DCAF17 DCHS1 DCX DHCR24 DHCR7 DHDDS DHH DHODH DIS3L2 DKC1
DLL3 DMPK DMRT1 DMRT2 DNAJC19 DOK7 DPAGT1 DSP DUSP6 DYNC2H1 DYNC2I1 DYNC2I2 ECE1 EFNB1 EHMT1 ELN EMG1 EPG5 EPHX1 ERCC2 ERCC4 ERCC6 ERCC8 ESCO2 EVC
EVC2 EWSR1 EYS EZH2 FAM111A FAM161A FANCA FANCB FANCC FANCD2 FANCE FANCF FANCG FANCI FANCL FANCM FAT4 FBN1 FBXL4 FERMT1 FEZF1 FGD1 FGF10 FGF17 FGF8
FGFR1 FGFR2 FGFR3 FIG4 FKRP FKTN FLNA FLNB FLRT3 FLT4 FMR1 FNBP4 FOXC1 FRAS1 FREM2 FSCN2 FTO FUZ G6PC3 GABRD GATA4 GATA5 GATA6 GBE1 GDF1
GDF6 GHR GJA5 GJB2 GJB3 GJB4 GJB6 GK GLI2 GLI3 GNAS GNRHR GP1BB GPC3 GPC4 GPC6 GRIP1 GSC GTF2I GTF2IRD1 GUCA1B GUCY1A1 H19 HBA1 HBA2
HBB HCCS HDAC8 HES7 HESX1 HEXB HFE HHAT HIRA HLA-B HNF1B HOXA13 HOXD13 HPRT1 HPSE2 HRAS HS6ST1 HSD17B3 HSD3B2 HSPG2 HUWE1 HYLS1 IDH3B IFT27 IFT80
IGF2 IL10 IL12RB2 IL17RD IL23R IMPDH1 IMPG2 INPP5E INSL3 INSR IRF6 IRX5 JAG1 JAM3 KANSL1 KAT6B KCNAB2 KCNQ1OT1 KDM5C KDM6A KIF7 KIFBP KISS1R KIT KIZ
KLHL7 KLLN KMT2D KRAS LAMB2 LARGE1 LETM1 LFNG LHB LHCGR LHX1 LHX4 LIG4 LIMK1 LMNA LMNB1 LRAT LRIG2 LZTFL1 MAGEL2 MAK MAMLD1 MAP2K1 MAP2K2 MAP3K1
MBD5 MBTPS2 MECP2 MED12 MEFV MEGF8 MERTK MESP2 MID1 MIPOL1 MKKS MKS1 MNX1 MTM1 MYH3 NAA10 NALCN NDN NDP NECTIN1 NEK1 NEK2 NELFA NEXMIF NF1
NFIX NHP2 NIPBL NKX2-5 NOD2 NOP10 NOTCH2 NPHP1 NR0B1 NR2E3 NR5A1 NRAS NRL NSD1 NSD2 NSMF NSUN2 OBSL1 OCRL OFD1 OPHN1 ORC1 ORC4 ORC6 OTX2
PAFAH1B1 PALB2 PAX6 PCARE PCNT PDE4D PDE6A PDE6B PDE6D PDE6G PEX1 PEX10 PEX11B PEX12 PEX13 PEX14 PEX16 PEX19 PEX2 PEX26 PEX3 PEX5 PEX6 PHF6 PHF8
PHGDH PIEZO2 PIK3CA PITX2 PLEC POLA1 POLD1 POLG POLR1C POLR1D POMGNT1 POMGNT2 POMK POMT1 POMT2 POR PORCN PQBP1 PRCD PRDM16 PRKAR1A PROK2 PROKR2 PROM1 PRPF3
PRPF31 PRPF4 PRPF6 PRPF8 PRPH2 PRRX1 PSAT1 PTCH1 PTDSS1 PTEN PTPN11 PYCR1 RAB18 RAB23 RAB3GAP1 RAB3GAP2 RAB40AL RAD21 RAD51C RAF1 RAPSN RARB RBBP8 RBM10 RBP3
RDH12 RECQL4 RFC2 RGR RHO RIN2 RIPK4 RIT1 RLBP1 RNU4ATAC ROM1 ROR2 RP1 RP2 RP9 RPE65 RPGR RPGRIP1 RPGRIP1L RPL35A RTEL1 RXFP2 RXYLT1 SAG SALL1
SATB2 SC5D SDCCAG8 SDHB SDHC SDHD SEC23A SEMA3A SEMA3E SEMA4A SETBP1 SETD5 SHH SHOC2 SIX6 SKI SLC19A2 SLC26A2 SLC34A2 SLC35D1 SLC39A4 SLC7A14 SLX4 SMAD4 SMARCA2
SMARCA4 SMARCB1 SMARCE1 SMC1A SMC3 SMOC1 SMS SNRNP200 SNRPN SNX3 SOS1 SOX10 SOX11 SOX18 SOX2 SOX3 SOX9 SPATA7 SPRY4 SRCAP SRD5A2 SRY STAC3 STAR STAT4
STK11 STRA6 STS STT3B TACR3 TBC1D20 TBCE TBL2 TBX1 TBX15 TBX2 TBX22 TBX3 TBX4 TCF4 TCOF1 TCTN2 TCTN3 TERC TERT TFAP2A TINF2 TLR4 TMCO1 TMEM216
TMEM231 TMEM67 TMEM70 TNFRSF1A TOPORS TP63 TPM2 TRIM32 TSPYL1 TTC8 TTR TUB TULP1 TWIST1 UBA1 UBE2A UBR1 UFD1 UPB1 UPF3B UQCC2 USB1 USH2A VAMP7 VANGL1
VPS13B WASHC5 WDPCP WDR11 WDR35 WFS1 WNT3 WNT5A WNT7A WRAP53 WRN WT1 WWOX YWHAE ZBTB16 ZBTB20 ZDHHC9 ZEB2 ZFPM2 ZIC3 ZMPSTE24 ZNF513 ZSWIM6
